Fc-gamma receptor I complex
Homo sapiens, Enrichr library Jensen COMPARTMENTS

Set type: proteins located in a subcellular compartment
Resource: http://compartments.jensenlab.org/

Genes (47):
- CRP (C-reactive protein)
- HSPA6 (heat shock protein family A (Hsp70) member 6)
- HLA-A (major histocompatibility complex, class I, A)
- SFTPD (surfactant protein D)
- FCGR3B (Fc gamma receptor IIIb)
- FLII (FLII actin remodeling protein)
- DDX41 (DEAD-box helicase 41)
- FCGR1BP (Fc gamma receptor Ib, pseudogene)
- HSA-MIR-127-3P
- CD19 (CD19 molecule)
- FCER1G (Fc epsilon receptor Ig)
- STAT5A (signal transducer and activator of transcription 5A)
- ITGAM (integrin subunit alpha M)
- CEACAM8 (CEA cell adhesion molecule 8)
- ITGAX (integrin subunit alpha X)
- IFNA1 (interferon alpha 1)
- IL10 (interleukin 10)
- STAT1 (signal transducer and activator of transcription 1)
- FCAR (Fc alpha receptor)
- GPR132 (G protein-coupled receptor 132)
- MSRA (methionine sulfoxide reductase A)
- EPCAM (epithelial cell adhesion molecule)
- SYK (spleen associated tyrosine kinase)
- FCGR3A (Fc gamma receptor IIIa)
- PTGES (prostaglandin E synthase)
- LILRB1 (leukocyte immunoglobulin like receptor B1)
- SPI1 (Spi-1 proto-oncogene)
- FCGRT (Fc gamma receptor and transporter)
- FCGR2B (Fc gamma receptor IIb)
- CSF3 (colony stimulating factor 3)
- GCH1 (GTP cyclohydrolase 1)
- INPP5D (inositol polyphosphate-5-phosphatase D)
- LILRB2 (leukocyte immunoglobulin like receptor B2)
- TRPC3 (transient receptor potential cation channel subfamily C member 3)
- STAT5B (signal transducer and activator of transcription 5B)
- FCGR2A (Fc gamma receptor IIa)
- AGPS (alkylglycerone phosphate synthase)
- CD33 (CD33 molecule)
- ERBB2 (erb-b2 receptor tyrosine kinase 2)
- SIGLEC1 (sialic acid binding Ig like lectin 1)
- IFNG (interferon gamma)
- UBE3B (ubiquitin protein ligase E3B)
- TNFRSF4 (TNF receptor superfamily member 4)
- CARS1 (cysteinyl-tRNA synthetase 1)
- EFL1 (elongation factor like GTPase 1)
- FCGR1A (Fc gamma receptor Ia)
- CR1 (complement C3b/C4b receptor 1 (Knops blood group))
